PD228226
Homo sapiens, Probes & Drugs

Targets (8):
- DNAB: biochemical pActivity 4.1
- L3MBTL1 (L3MBTL histone methyl-lysine binding protein 1): biochemical pActivity 5.55
- RORC (RAR related orphan receptor C): biochemical pActivity 4.9
- GAA (alpha glucosidase): biochemical pActivity 4.3
- POLB (DNA polymerase beta): biochemical pActivity 4.9
- RAD51 (RAD51 recombinase): biochemical pActivity 5.09
- MAPT (microtubule associated protein tau): biochemical pActivity 4.75
- FBXO3 (F-box protein 3): biochemical pActivity 4.7
